Organism: Homo sapiens
Source: miEAA, GO Annotations indirect mature

microRNAs (1297):
hsa-miR-29b-2-5p, hsa-miR-451a, hsa-miR-6824-5p, hsa-miR-5093, hsa-miR-410-3p, hsa-miR-548o-5p, hsa-miR-9500, hsa-miR-495-5p, hsa-miR-663a, hsa-miR-203a-5p, hsa-miR-4671-3p, hsa-miR-6134, hsa-miR-6508-5p, hsa-miR-3179, hsa-miR-4633-5p, hsa-miR-6516-3p, hsa-miR-4769-3p, hsa-miR-4472, hsa-miR-548az-5p, hsa-miR-3119, hsa-miR-200b-5p, hsa-miR-4476, hsa-miR-6809-3p, hsa-miR-103a-3p, hsa-miR-922,
hsa-miR-7156-3p, hsa-miR-548ab, hsa-miR-548i, hsa-miR-1298-5p, hsa-miR-1197, hsa-miR-153-3p, hsa-miR-764, hsa-miR-149-5p, hsa-miR-4502, hsa-miR-891a-3p, hsa-miR-548h-5p, hsa-miR-6744-3p, hsa-miR-4721, hsa-miR-1237-5p, hsa-miR-4722-5p, hsa-miR-6883-5p, hsa-miR-6852-5p, hsa-miR-7151-3p, hsa-miR-558, hsa-miR-4746-3p, hsa-miR-676-5p, hsa-miR-4321, hsa-miR-760, hsa-miR-323b-5p, hsa-miR-371a-5p,
hsa-miR-6089, hsa-miR-6777-3p, hsa-let-7d-5p, hsa-miR-6760-5p, hsa-miR-1276, hsa-miR-6872-3p, hsa-miR-138-1-3p, hsa-miR-33b-5p, hsa-miR-4467, hsa-miR-548am-3p, hsa-miR-3614-5p, hsa-miR-519c-5p, hsa-miR-4784, hsa-miR-6882-5p, hsa-miR-4268, hsa-miR-6891-5p, hsa-miR-6799-5p, hsa-miR-1224-5p, hsa-miR-1271-5p, hsa-miR-4652-3p, hsa-miR-3158-5p, hsa-miR-1295b-5p, hsa-miR-371b-3p, hsa-miR-4678, hsa-miR-664a-5p,
hsa-miR-6879-5p, hsa-miR-585-5p, hsa-miR-6088, hsa-miR-3689c, hsa-miR-3924, hsa-miR-7161-5p, hsa-miR-596, hsa-miR-187-5p, hsa-miR-4762-5p, hsa-miR-4439, hsa-miR-548g-5p, hsa-miR-4271, hsa-miR-4756-5p, hsa-miR-4768-3p, hsa-miR-937-5p, hsa-let-7g-3p, hsa-miR-193a-3p, hsa-miR-4686, hsa-miR-3140-3p, hsa-miR-7706, hsa-miR-3915, hsa-miR-6715a-3p, hsa-miR-3908, hsa-miR-7847-3p, hsa-miR-6869-5p,
hsa-miR-3180-5p, hsa-miR-33a-5p, hsa-miR-7154-3p, hsa-miR-6740-3p, hsa-miR-544a, hsa-miR-6734-3p, hsa-miR-548f-3p, hsa-miR-4506, hsa-miR-1255b-5p, hsa-miR-125a-3p, hsa-miR-4328, hsa-miR-5089-5p, hsa-miR-142-3p, hsa-miR-302b-5p, hsa-miR-30a-5p, hsa-miR-6735-3p, hsa-miR-548ah-3p, hsa-miR-548u, hsa-miR-301a-5p, hsa-miR-544b, hsa-miR-1256, hsa-miR-2116-5p, hsa-miR-4260, hsa-miR-6877-3p, hsa-miR-4487,
hsa-miR-30a-3p, hsa-miR-548ae-5p, hsa-miR-548h-3p, hsa-miR-6514-3p, hsa-miR-548ai, hsa-miR-3188, hsa-miR-3919, hsa-miR-4524b-5p, hsa-miR-5186, hsa-miR-670-5p, hsa-miR-605-5p, hsa-miR-644a, hsa-miR-3606-5p, hsa-miR-5691, hsa-miR-1-5p, hsa-miR-5088-3p, hsa-miR-1253, hsa-miR-6816-3p, hsa-miR-6876-5p, hsa-miR-3622b-5p, hsa-miR-5008-5p, hsa-miR-1260a, hsa-miR-1275, hsa-miR-5187-3p, hsa-miR-425-5p,
hsa-miR-3911, hsa-miR-34c-3p, hsa-miR-548aq-5p, hsa-miR-6752-3p, hsa-miR-5584-5p, hsa-miR-4649-5p, hsa-miR-497-3p, hsa-miR-519d-5p, hsa-miR-6803-5p, hsa-miR-377-3p, hsa-miR-505-3p, hsa-miR-548az-3p, hsa-miR-6805-3p, hsa-miR-136-5p, hsa-miR-197-3p, hsa-miR-6878-3p, hsa-miR-6878-5p, hsa-miR-6780a-5p, hsa-miR-5682, hsa-miR-1206, hsa-miR-6081, hsa-miR-27a-3p, hsa-miR-372-5p, hsa-miR-5688, hsa-miR-1257,
hsa-miR-3976, hsa-miR-3177-5p, hsa-miR-5703, hsa-miR-181d-5p, hsa-miR-4307, hsa-miR-219a-5p, hsa-miR-4465, hsa-miR-4641, hsa-miR-4789-3p, hsa-miR-3202, hsa-miR-6840-3p, hsa-miR-4480, hsa-miR-5572, hsa-miR-518e-3p, hsa-miR-579-3p, hsa-miR-4782-3p, hsa-miR-603, hsa-miR-501-5p, hsa-miR-4278, hsa-miR-511-3p, hsa-miR-1277-5p, hsa-miR-122-5p, hsa-miR-577, hsa-miR-152-3p, hsa-miR-3124-3p,
hsa-miR-2682-5p, hsa-miR-519b-3p, hsa-miR-374b-5p, hsa-miR-6867-3p, hsa-miR-3194-3p, hsa-miR-92b-5p, hsa-miR-4317, hsa-miR-7852-3p, hsa-miR-4540, hsa-miR-483-3p, hsa-miR-4729, hsa-miR-935, hsa-miR-6848-5p, hsa-miR-758-3p, hsa-miR-4999-5p, hsa-miR-548an, hsa-miR-4531, hsa-miR-6794-5p, hsa-miR-6779-3p, hsa-miR-519b-5p, hsa-miR-5581-3p, hsa-miR-6805-5p, hsa-miR-1304-5p, hsa-miR-4668-5p, hsa-miR-6509-3p,
hsa-miR-3921, hsa-miR-9-5p, hsa-miR-4773, hsa-miR-1225-3p, hsa-miR-196a-5p, hsa-miR-6770-5p, hsa-miR-548p, hsa-miR-7158-5p, hsa-miR-3125, hsa-miR-3605-5p, hsa-miR-1208, hsa-miR-5692b, hsa-miR-302c-5p, hsa-miR-4428, hsa-miR-339-5p, hsa-miR-146a-3p, hsa-miR-363-3p, hsa-miR-3611, hsa-miR-4464, hsa-miR-103a-2-5p, hsa-miR-545-5p, hsa-miR-1252-3p, hsa-miR-548aa, hsa-miR-3163, hsa-miR-196b-3p,
hsa-miR-204-3p, hsa-miR-584-5p, hsa-miR-4802-5p, hsa-miR-377-5p, hsa-miR-4445-5p, hsa-miR-548j-5p, hsa-miR-4723-3p, hsa-miR-504-5p, hsa-miR-1537-5p, hsa-miR-216a-3p, hsa-miR-6792-5p, hsa-miR-3183, hsa-miR-182-5p, hsa-miR-769-3p, hsa-miR-1323, hsa-miR-548ak, hsa-miR-6888-5p, hsa-miR-6857-3p, hsa-miR-1182, hsa-miR-4698, hsa-miR-5009-3p, hsa-miR-513a-3p, hsa-miR-5195-5p, hsa-miR-1229-5p, hsa-miR-3667-3p,
hsa-miR-519d-3p, hsa-miR-6831-3p, hsa-let-7c-5p, hsa-miR-6890-3p, hsa-miR-4706, hsa-miR-3132, hsa-miR-4438, hsa-miR-7109-3p, hsa-miR-6721-5p, hsa-miR-6849-3p, hsa-miR-4496, hsa-miR-450a-1-3p, hsa-miR-125b-2-3p, hsa-miR-510-5p, hsa-miR-3916, hsa-miR-8485, hsa-miR-4477b, hsa-miR-532-3p, hsa-miR-6071, hsa-miR-3180-3p, hsa-miR-484, hsa-miR-6817-3p, hsa-miR-96-5p, hsa-miR-10b-5p, hsa-miR-4701-5p,
hsa-miR-1908-5p, hsa-miR-200c-5p, hsa-miR-664b-3p, hsa-miR-107, hsa-miR-186-3p, hsa-miR-6895-3p, hsa-miR-642b-5p, hsa-miR-4311, hsa-miR-3973, hsa-miR-3191-5p, hsa-miR-641, hsa-miR-6751-5p, hsa-miR-6791-5p, hsa-miR-320b, hsa-miR-4650-3p, hsa-miR-554, hsa-miR-5587-5p, hsa-miR-30e-5p, hsa-miR-4700-5p, hsa-miR-570-5p, hsa-miR-3941, hsa-miR-3928-5p, hsa-miR-380-3p, hsa-miR-6733-5p, hsa-miR-4697-5p,
hsa-miR-378a-3p, hsa-miR-4711-5p, hsa-miR-1258, hsa-miR-548e-5p, hsa-miR-4677-3p, hsa-miR-3115, hsa-miR-5092, hsa-miR-5047, hsa-miR-485-5p, hsa-miR-19a-3p, hsa-miR-493-5p, hsa-miR-6746-5p, hsa-miR-34b-5p, hsa-miR-548g-3p, hsa-miR-1913, hsa-miR-6838-3p, hsa-miR-185-5p, hsa-miR-3154, hsa-miR-939-3p, hsa-miR-3675-3p, hsa-miR-4446-5p, hsa-miR-548bb-3p, hsa-miR-891b, hsa-miR-301a-3p, hsa-miR-4742-5p,
hsa-miR-142-5p, hsa-miR-196b-5p, hsa-miR-543, hsa-miR-4469, hsa-miR-186-5p, hsa-miR-518f-5p, hsa-let-7i-5p, hsa-miR-20a-5p, hsa-miR-7113-5p, hsa-miR-548y, hsa-miR-4782-5p, hsa-miR-4254, hsa-miR-4685-5p, hsa-miR-216b-5p, hsa-miR-302d-5p, hsa-miR-4667-5p, hsa-miR-4718, hsa-miR-4747-5p, hsa-miR-1538, hsa-miR-301b-5p, hsa-miR-5010-5p, hsa-miR-513c-3p, hsa-miR-7159-5p, hsa-miR-4513, hsa-miR-2467-5p,
hsa-miR-3681-3p, hsa-miR-7107-5p, hsa-miR-3187-3p, hsa-miR-6829-3p, hsa-miR-2113, hsa-miR-6722-3p, hsa-miR-10a-5p, hsa-miR-550b-3p, hsa-miR-942-3p, hsa-miR-3934-3p, hsa-miR-5003-5p, hsa-miR-338-5p, hsa-miR-6882-3p, hsa-miR-548au-3p, hsa-miR-6867-5p, hsa-miR-18a-3p, hsa-miR-3137, hsa-miR-7853-5p, hsa-miR-4518, hsa-miR-4491, hsa-miR-766-3p, hsa-miR-4429, hsa-miR-181a-2-3p, hsa-miR-3157-3p, hsa-miR-495-3p,
hsa-miR-6747-5p, hsa-miR-301b-3p, hsa-miR-589-3p, hsa-miR-4451, hsa-miR-8067, hsa-miR-455-5p, hsa-miR-192-3p, hsa-miR-6717-5p, hsa-miR-128-3p, hsa-miR-449b-5p, hsa-miR-548a-5p, hsa-miR-16-2-3p, hsa-miR-519e-5p, hsa-miR-1296-5p, hsa-miR-503-5p, hsa-miR-29a-3p, hsa-miR-6744-5p, hsa-miR-3162-3p, hsa-miR-5088-5p, hsa-miR-4652-5p, hsa-miR-6749-3p, hsa-miR-337-3p, hsa-miR-548ar-3p, hsa-miR-1237-3p, hsa-miR-4440,
hsa-miR-3529-5p, hsa-miR-593-5p, hsa-miR-8072, hsa-miR-4757-5p, hsa-miR-4441, hsa-miR-6506-5p, hsa-miR-548w, hsa-miR-3686, hsa-miR-6753-5p, hsa-miR-193b-5p, hsa-miR-4799-5p, hsa-miR-6886-3p, hsa-miR-3914, hsa-miR-4434, hsa-miR-6858-3p, hsa-miR-3191-3p, hsa-miR-1267, hsa-miR-1229-3p, hsa-miR-4778-5p, hsa-miR-497-5p, hsa-miR-6889-5p, hsa-let-7b-5p, hsa-miR-4797-5p, hsa-miR-380-5p, hsa-miR-4477a,
hsa-miR-6509-5p, hsa-miR-3141, hsa-miR-523-5p, hsa-miR-6885-3p, hsa-miR-4474-3p, hsa-miR-371b-5p, hsa-miR-5571-5p, hsa-let-7f-5p, hsa-miR-2681-3p, hsa-miR-122-3p, hsa-miR-576-5p, hsa-miR-4537, hsa-miR-199b-5p, hsa-miR-5196-3p, hsa-miR-3612, hsa-miR-623, hsa-miR-548o-3p, hsa-miR-519a-3p, hsa-miR-4512, hsa-miR-4673, hsa-miR-4435, hsa-miR-4457, hsa-miR-655-5p, hsa-miR-1537-3p, hsa-miR-4318,
hsa-miR-130b-5p, hsa-miR-4765, hsa-miR-5197-3p, hsa-miR-4645-3p, hsa-miR-4436b-3p, hsa-miR-4695-5p, hsa-miR-6077, hsa-miR-133a-3p, hsa-miR-6871-3p, hsa-miR-4276, hsa-miR-582-5p, hsa-miR-4488, hsa-miR-30c-5p, hsa-miR-423-5p, hsa-miR-938, hsa-miR-6783-5p, hsa-miR-5192, hsa-miR-6833-5p, hsa-miR-1825, hsa-miR-6740-5p, hsa-miR-548ag, hsa-miR-3928-3p, hsa-miR-4646-5p, hsa-miR-548aq-3p, hsa-miR-4503,
hsa-miR-93-5p, hsa-miR-197-5p, hsa-miR-124-3p, hsa-miR-629-3p, hsa-miR-492, hsa-miR-106a-5p, hsa-miR-4761-3p, hsa-miR-3123, hsa-miR-6783-3p, hsa-miR-3912-3p, hsa-miR-376c-3p, hsa-miR-615-3p, hsa-miR-4685-3p, hsa-miR-331-5p, hsa-miR-3153, hsa-miR-642a-3p, hsa-miR-25-3p, hsa-miR-1343-5p, hsa-miR-4735-5p, hsa-miR-548d-5p, hsa-miR-6079, hsa-miR-7111-5p, hsa-miR-6752-5p, hsa-miR-491-5p, hsa-miR-1238-5p,
hsa-miR-6881-3p, hsa-miR-1910-3p, hsa-miR-4525, hsa-miR-19b-3p, hsa-miR-665, hsa-miR-6779-5p, hsa-miR-92a-3p, hsa-miR-1227-3p, hsa-miR-3975, hsa-miR-6842-5p, hsa-miR-4725-5p, hsa-miR-24-1-5p, hsa-miR-4659a-3p, hsa-miR-296-3p, hsa-miR-379-5p, hsa-miR-4794, hsa-miR-6756-3p, hsa-miR-597-5p, hsa-miR-6734-5p, hsa-miR-2115-3p, hsa-miR-217-5p, hsa-miR-4749-5p, hsa-miR-331-3p, hsa-miR-590-5p, hsa-miR-4644,
hsa-miR-4651, hsa-miR-1292-5p, hsa-miR-133b, hsa-let-7a-2-3p, hsa-miR-4292, hsa-miR-3116, hsa-miR-548aw, hsa-miR-6729-5p, hsa-miR-6504-3p, hsa-miR-3692-5p, hsa-miR-4303, hsa-miR-222-3p, hsa-miR-515-5p, hsa-miR-1234-3p, hsa-miR-3689b-3p, hsa-miR-106b-5p, hsa-miR-605-3p, hsa-miR-4684-5p, hsa-miR-548ah-5p, hsa-miR-200c-3p, hsa-miR-95-5p, hsa-miR-1238-3p, hsa-miR-4314, hsa-miR-28-3p, hsa-let-7g-5p,
hsa-miR-149-3p, hsa-miR-219b-5p, hsa-miR-6739-5p, hsa-miR-4262, hsa-miR-6768-5p, hsa-miR-6513-5p, hsa-miR-6875-3p, hsa-miR-324-5p, hsa-miR-361-5p, hsa-miR-5696, hsa-miR-4693-3p, hsa-miR-1-3p, hsa-miR-143-5p, hsa-miR-192-5p, hsa-miR-6837-5p, hsa-miR-508-3p, hsa-miR-150-5p, hsa-miR-140-5p, hsa-miR-6853-3p, hsa-miR-8083, hsa-miR-4264, hsa-miR-1199-5p, hsa-miR-98-5p, hsa-miR-5680, hsa-miR-362-3p,
hsa-miR-548ae-3p, hsa-miR-5579-5p, hsa-miR-532-5p, hsa-miR-4447, hsa-miR-561-3p, hsa-miR-5011-3p, hsa-miR-143-3p, hsa-miR-6738-3p, hsa-miR-195-3p, hsa-miR-200a-5p, hsa-miR-892b, hsa-miR-1243, hsa-miR-5681a, hsa-miR-6511a-5p, hsa-miR-7152-5p, hsa-miR-3674, hsa-miR-642a-5p, hsa-miR-5190, hsa-miR-3184-5p, hsa-miR-548t-5p, hsa-miR-20b-3p, hsa-miR-7110-5p, hsa-miR-3922-3p, hsa-miR-4302, hsa-miR-4516,
hsa-miR-1273h-5p, hsa-miR-4679, hsa-miR-7702, hsa-miR-433-5p, hsa-miR-6845-3p, hsa-miR-181a-5p, hsa-miR-6716-3p, hsa-miR-888-3p, hsa-miR-6500-3p, hsa-miR-6771-3p, hsa-miR-152-5p, hsa-miR-490-5p, hsa-miR-3907, hsa-miR-889-3p, hsa-miR-7160-5p, hsa-miR-7844-5p, hsa-miR-657, hsa-miR-1184, hsa-miR-6083, hsa-miR-410-5p, hsa-miR-5580-3p, hsa-miR-1270, hsa-miR-3162-5p, hsa-miR-4709-5p, hsa-miR-5705,
hsa-miR-224-3p, hsa-miR-6777-5p, hsa-miR-6812-5p, hsa-miR-3662, hsa-miR-4534, hsa-miR-8080, hsa-miR-6884-5p, hsa-miR-181b-5p, hsa-miR-6808-5p, hsa-miR-4708-5p, hsa-miR-637, hsa-miR-374a-5p, hsa-miR-99b-5p, hsa-miR-548x-5p, hsa-miR-26b-5p, hsa-miR-3659, hsa-miR-210-5p, hsa-miR-3156-5p, hsa-miR-6728-3p, hsa-miR-6074, hsa-miR-1321, hsa-miR-4748, hsa-miR-4693-5p, hsa-miR-219b-3p, hsa-miR-22-5p,
hsa-miR-600, hsa-miR-6884-3p, hsa-miR-4433a-3p, hsa-miR-122b-5p, hsa-miR-3689a-3p, hsa-miR-188-3p, hsa-miR-6838-5p, hsa-miR-16-5p, hsa-miR-4436b-5p, hsa-miR-3671, hsa-miR-607, hsa-miR-19b-1-5p, hsa-miR-4716-3p, hsa-miR-204-5p, hsa-miR-4653-3p, hsa-miR-545-3p, hsa-miR-592, hsa-miR-6771-5p, hsa-miR-6789-5p, hsa-miR-6858-5p, hsa-miR-548l, hsa-miR-1468-3p, hsa-miR-655-3p, hsa-miR-6780a-3p, hsa-miR-652-3p,
hsa-miR-6819-3p, hsa-miR-4325, hsa-miR-412-3p, hsa-miR-526a-5p, hsa-miR-1305, hsa-miR-6832-3p, hsa-miR-6778-5p, hsa-miR-559, hsa-miR-4284, hsa-miR-3666, hsa-miR-636, hsa-miR-4661-5p, hsa-miR-1912-3p, hsa-miR-7515, hsa-miR-4423-3p, hsa-miR-5585-5p, hsa-miR-5011-5p, hsa-miR-3668, hsa-miR-1914-3p, hsa-miR-4780, hsa-miR-939-5p, hsa-miR-494-3p, hsa-miR-214-5p, hsa-miR-411-5p, hsa-miR-8069,
hsa-miR-3925-5p, hsa-miR-548ac, hsa-miR-552-5p, hsa-miR-6754-5p, hsa-miR-202-5p, hsa-miR-3180, hsa-miR-4659b-3p, hsa-miR-5706, hsa-miR-454-5p, hsa-miR-7976, hsa-miR-7162-3p, hsa-miR-181c-5p, hsa-miR-6806-3p, hsa-miR-874-3p, hsa-miR-3909, hsa-miR-548x-3p, hsa-miR-548e-3p, hsa-miR-588, hsa-miR-106b-3p, hsa-miR-6893-5p, hsa-miR-1297, hsa-miR-1227-5p, hsa-miR-183-5p, hsa-miR-6880-5p, hsa-miR-5586-5p,
hsa-miR-4645-5p, hsa-miR-7843-5p, hsa-miR-382-5p, hsa-miR-598-3p, hsa-miR-4287, hsa-miR-518d-5p, hsa-miR-6829-5p, hsa-miR-3136-3p, hsa-miR-619-3p, hsa-miR-6732-5p, hsa-miR-6868-3p, hsa-miR-4756-3p, hsa-miR-6780b-5p, hsa-miR-8063, hsa-let-7c-3p, hsa-miR-874-5p, hsa-miR-4710, hsa-miR-583, hsa-miR-134-3p, hsa-miR-20a-3p, hsa-miR-4433b-5p, hsa-miR-335-5p, hsa-miR-519c-3p, hsa-miR-3681-5p, hsa-miR-4762-3p,
hsa-miR-3606-3p, hsa-miR-411-3p, hsa-miR-1233-5p, hsa-let-7e-5p, hsa-miR-3665, hsa-miR-3714, hsa-miR-630, hsa-miR-4524a-5p, hsa-miR-7110-3p, hsa-miR-6757-5p, hsa-miR-4689, hsa-miR-1180-3p, hsa-miR-7703, hsa-miR-29b-3p, hsa-miR-4761-5p, hsa-miR-8081, hsa-miR-302f, hsa-miR-4737, hsa-miR-4676-5p, hsa-miR-4499, hsa-miR-211-5p, hsa-miR-6852-3p, hsa-miR-19a-5p, hsa-miR-190a-3p, hsa-miR-6833-3p,
hsa-miR-548n, hsa-miR-144-3p, hsa-miR-563, hsa-miR-3678-3p, hsa-let-7a-3p, hsa-miR-6735-5p, hsa-miR-4745-3p, hsa-miR-4267, hsa-miR-6855-5p, hsa-miR-616-3p, hsa-miR-526b-5p, hsa-miR-631, hsa-miR-4796-3p, hsa-miR-26a-5p, hsa-miR-367-5p, hsa-miR-1307-3p, hsa-miR-3937, hsa-miR-8087, hsa-miR-7108-5p, hsa-miR-148a-3p, hsa-miR-212-3p, hsa-miR-759, hsa-miR-650, hsa-miR-214-3p, hsa-miR-92a-2-5p,
hsa-miR-105-5p, hsa-miR-370-3p, hsa-miR-16-1-3p, hsa-miR-4725-3p, hsa-miR-4739, hsa-miR-3190-3p, hsa-miR-6811-3p, hsa-miR-3129-3p, hsa-miR-4297, hsa-miR-548ay-5p, hsa-miR-151a-3p, hsa-miR-4709-3p, hsa-miR-30b-3p, hsa-miR-877-3p, hsa-miR-548j-3p, hsa-miR-335-3p, hsa-miR-125a-5p, hsa-miR-653-3p, hsa-miR-940, hsa-miR-4638-3p, hsa-miR-7-5p, hsa-miR-6836-5p, hsa-miR-6766-3p, hsa-miR-4463, hsa-miR-455-3p,
hsa-miR-6069, hsa-miR-30c-2-3p, hsa-miR-1185-5p, hsa-miR-943, hsa-miR-3667-5p, hsa-miR-5582-3p, hsa-miR-5584-3p, hsa-miR-548t-3p, hsa-miR-6872-5p, hsa-miR-15a-5p, hsa-miR-138-5p, hsa-miR-4719, hsa-miR-548ap-5p, hsa-miR-708-3p, hsa-miR-193a-5p, hsa-miR-513b-5p, hsa-miR-6855-3p, hsa-miR-6828-3p, hsa-miR-219a-1-3p, hsa-miR-223-5p, hsa-miR-6830-3p, hsa-miR-7114-5p, hsa-miR-145-5p, hsa-miR-520c-5p, hsa-miR-6778-3p,
hsa-miR-6756-5p, hsa-miR-1226-5p, hsa-miR-6825-5p, hsa-miR-4662a-3p, hsa-miR-3136-5p, hsa-miR-627-5p, hsa-miR-129-2-3p, hsa-miR-3173-3p, hsa-miR-486-3p, hsa-miR-6870-5p, hsa-miR-4495, hsa-miR-6075, hsa-miR-130a-3p, hsa-miR-3156-3p, hsa-miR-656-3p, hsa-miR-6782-3p, hsa-miR-4319, hsa-miR-155-5p, hsa-miR-6810-5p, hsa-miR-574-5p, hsa-miR-6793-3p, hsa-miR-7112-5p, hsa-miR-1298-3p, hsa-miR-885-3p, hsa-miR-4680-3p,
hsa-miR-27b-3p, hsa-miR-4458, hsa-miR-5695, hsa-miR-505-5p, hsa-miR-5586-3p, hsa-miR-148b-3p, hsa-miR-4777-5p, hsa-miR-30b-5p, hsa-miR-3664-3p, hsa-miR-224-5p, hsa-miR-653-5p, hsa-miR-921, hsa-miR-433-3p, hsa-miR-548aj-3p, hsa-miR-6513-3p, hsa-miR-4427, hsa-miR-34b-3p, hsa-miR-6819-5p, hsa-miR-6787-5p, hsa-miR-7113-3p, hsa-miR-1207-5p, hsa-miR-4803, hsa-miR-202-3p, hsa-miR-4295, hsa-miR-548as-5p,
hsa-miR-6868-5p, hsa-miR-4758-5p, hsa-miR-4473, hsa-miR-3074-5p, hsa-miR-4468, hsa-miR-148a-5p, hsa-miR-30d-5p, hsa-miR-3654, hsa-miR-651-5p, hsa-miR-875-3p, hsa-miR-449a, hsa-miR-4665-5p, hsa-miR-96-3p, hsa-miR-6881-5p, hsa-miR-215-5p, hsa-miR-548ba, hsa-miR-17-3p, hsa-miR-4736, hsa-miR-4704-3p, hsa-miR-4478, hsa-miR-573, hsa-miR-4743-3p, hsa-miR-4770, hsa-miR-590-3p, hsa-miR-7106-5p,
hsa-miR-5191, hsa-miR-196a-3p, hsa-miR-4486, hsa-miR-522-5p, hsa-miR-4699-5p, hsa-miR-548ao-5p, hsa-miR-548aj-5p, hsa-miR-3122, hsa-miR-369-3p, hsa-miR-1245b-3p, hsa-miR-124-5p, hsa-miR-4687-5p, hsa-miR-129-5p, hsa-miR-6501-3p, hsa-miR-3688-5p, hsa-miR-4275, hsa-miR-4490, hsa-miR-324-3p, hsa-miR-4649-3p, hsa-miR-4272, hsa-miR-6731-5p, hsa-miR-2110, hsa-miR-208a-5p, hsa-miR-2681-5p, hsa-miR-6798-3p,
hsa-miR-625-3p, hsa-miR-6820-5p, hsa-miR-454-3p, hsa-miR-3913-5p, hsa-miR-4257, hsa-miR-6828-5p, hsa-miR-548v, hsa-miR-6873-3p, hsa-miR-3927-3p, hsa-miR-216a-5p, hsa-miR-8062, hsa-miR-3144-5p, hsa-miR-29c-3p, hsa-miR-548d-3p, hsa-miR-4774-5p, hsa-miR-8079, hsa-miR-769-5p, hsa-miR-5697, hsa-miR-511-5p, hsa-miR-20b-5p, hsa-miR-1226-3p, hsa-miR-625-5p, hsa-miR-4524b-3p, hsa-miR-6728-5p, hsa-miR-4657,
hsa-miR-3617-5p, hsa-miR-5583-5p, hsa-miR-516a-5p, hsa-miR-3688-3p, hsa-miR-34c-5p, hsa-miR-4795-5p, hsa-miR-30e-3p, hsa-miR-218-1-3p, hsa-miR-3174, hsa-miR-1248, hsa-miR-606, hsa-miR-125b-5p, hsa-miR-548z, hsa-miR-575, hsa-miR-4802-3p, hsa-miR-1244, hsa-miR-6715b-5p, hsa-miR-5006-3p, hsa-miR-4699-3p, hsa-miR-93-3p, hsa-miR-539-5p, hsa-miR-6816-5p, hsa-miR-5194, hsa-miR-8065, hsa-miR-4723-5p,
hsa-miR-6839-5p, hsa-miR-5197-5p, hsa-miR-3170, hsa-miR-3176, hsa-miR-3663-3p, hsa-miR-6804-5p, hsa-miR-17-5p, hsa-miR-298, hsa-miR-3175, hsa-miR-4433a-5p, hsa-miR-616-5p, hsa-miR-520h, hsa-miR-4726-3p, hsa-miR-6131, hsa-miR-548s, hsa-miR-6755-5p, hsa-miR-548b-5p, hsa-miR-6776-3p, hsa-miR-887-5p, hsa-miR-137-3p, hsa-miR-2355-5p, hsa-miR-92b-3p, hsa-miR-3679-5p, hsa-miR-8066, hsa-miR-449c-5p,
hsa-miR-6782-5p, hsa-miR-494-5p, hsa-miR-5690, hsa-miR-367-3p, hsa-miR-5681b, hsa-miR-6859-5p, hsa-miR-3613-3p, hsa-miR-3150b-3p, hsa-miR-139-5p, hsa-miR-548bb-5p, hsa-miR-132-3p, hsa-miR-208b-5p, hsa-miR-4500, hsa-miR-656-5p, hsa-miR-6894-5p, hsa-miR-3926, hsa-miR-320a-3p, hsa-miR-342-5p, hsa-miR-193b-3p, hsa-miR-199a-5p, hsa-miR-6834-5p, hsa-miR-489-3p, hsa-miR-4677-5p, hsa-miR-6086, hsa-miR-6871-5p,
hsa-miR-6849-5p, hsa-miR-3692-3p, hsa-miR-548ad-5p, hsa-miR-141-5p, hsa-miR-619-5p, hsa-let-7a-5p, hsa-miR-608, hsa-miR-7160-3p, hsa-miR-1260b, hsa-miR-106a-3p, hsa-miR-1909-3p, hsa-miR-329-5p, hsa-miR-6856-5p, hsa-miR-450b-3p, hsa-miR-4269, hsa-miR-5089-3p, hsa-miR-378j, hsa-miR-4999-3p, hsa-miR-624-3p, hsa-miR-3929, hsa-miR-4662a-5p, hsa-miR-1301-3p, hsa-miR-518e-5p, hsa-miR-587, hsa-miR-1266-3p,
hsa-miR-23b-3p, hsa-miR-5010-3p, hsa-miR-5196-5p, hsa-miR-6791-3p, hsa-miR-548c-3p, hsa-miR-580-3p, hsa-miR-1292-3p, hsa-miR-6860, hsa-miR-3192-5p, hsa-miR-205-5p, hsa-miR-221-3p, hsa-miR-548at-5p, hsa-miR-1183, hsa-miR-3609, hsa-miR-379-3p, hsa-miR-3148, hsa-miR-6834-3p, hsa-miR-6499-3p, hsa-miR-4797-3p, hsa-miR-21-5p, hsa-miR-34a-5p, hsa-miR-5189-3p, hsa-miR-4749-3p, hsa-miR-4524a-3p, hsa-miR-320d,
hsa-miR-7155-3p, hsa-miR-101-5p, hsa-miR-2909, hsa-miR-567, hsa-miR-1245a, hsa-miR-3646, hsa-miR-548ax, hsa-miR-342-3p, hsa-miR-19b-2-5p, hsa-miR-6798-5p, hsa-miR-297, hsa-miR-24-3p, hsa-miR-381-5p, hsa-miR-550a-3p, hsa-miR-3934-5p, hsa-miR-4694-3p, hsa-miR-6785-5p, hsa-miR-548au-5p, hsa-miR-6165, hsa-miR-3978, hsa-miR-3960, hsa-miR-323b-3p, hsa-miR-6507-5p, hsa-miR-1827, hsa-miR-3133,
hsa-miR-609, hsa-miR-6844, hsa-miR-6738-5p, hsa-miR-8089, hsa-miR-329-3p, hsa-miR-548f-5p, hsa-miR-8085, hsa-miR-6758-5p, hsa-miR-3185, hsa-miR-135b-3p, hsa-miR-4282, hsa-miR-548ar-5p, hsa-miR-744-5p, hsa-miR-520g-3p, hsa-miR-6751-3p, hsa-miR-6861-3p, hsa-miR-3622a-5p, hsa-miR-3169, hsa-miR-1910-5p, hsa-miR-4703-3p, hsa-miR-873-5p, hsa-miR-6866-5p, hsa-miR-374c-5p, hsa-miR-766-5p, hsa-miR-6807-3p,
hsa-miR-23a-3p, hsa-miR-6124, hsa-miR-4755-5p, hsa-miR-6831-5p, hsa-miR-548am-5p, hsa-miR-2467-3p, hsa-miR-320c, hsa-miR-765, hsa-miR-513a-5p, hsa-miR-6747-3p, hsa-miR-101-3p, hsa-miR-6507-3p, hsa-miR-6765-5p, hsa-miR-7150, hsa-miR-6132, hsa-miR-3616-5p, hsa-miR-7155-5p, hsa-miR-5692c, hsa-miR-1255a, hsa-miR-548m, hsa-miR-3182, hsa-miR-646, hsa-miR-194-5p, hsa-miR-5000-5p, hsa-miR-892a,
hsa-miR-3121-3p, hsa-miR-99a-5p, hsa-miR-3127-3p, hsa-miR-1343-3p, hsa-miR-5187-5p, hsa-miR-4711-3p, hsa-miR-195-5p, hsa-miR-877-5p, hsa-miR-944, hsa-miR-7977, hsa-miR-3661, hsa-miR-4653-5p, hsa-miR-203a-3p, hsa-miR-552-3p, hsa-miR-4768-5p, hsa-miR-4446-3p, hsa-miR-498-5p, hsa-miR-130b-3p, hsa-miR-6742-3p, hsa-miR-4639-5p, hsa-miR-519a-5p, hsa-miR-218-5p, hsa-miR-424-5p, hsa-miR-6835-5p, hsa-miR-4733-3p,
hsa-miR-2053, hsa-miR-423-3p, hsa-miR-4779, hsa-miR-30d-3p, hsa-miR-133a-5p, hsa-miR-802, hsa-miR-4520-3p, hsa-miR-526b-3p, hsa-miR-1266-5p, hsa-miR-3192-3p, hsa-miR-5702, hsa-miR-375-3p, hsa-miR-3196, hsa-miR-15b-5p, hsa-miR-5581-5p, hsa-miR-3935, hsa-miR-4533, hsa-miR-4277, hsa-miR-373-5p, hsa-miR-548c-5p, hsa-miR-3117-3p, hsa-miR-488-5p, hsa-miR-671-5p, hsa-miR-2278, hsa-miR-4776-3p,
hsa-miR-448, hsa-miR-22-3p, hsa-miR-4270, hsa-miR-1205, hsa-miR-651-3p, hsa-miR-24-2-5p, hsa-miR-642b-3p, hsa-miR-1911-3p, hsa-miR-4763-5p, hsa-miR-522-3p, hsa-miR-4763-3p, hsa-miR-138-2-3p, hsa-miR-942-5p, hsa-miR-421, hsa-miR-1264, hsa-miR-3938, hsa-miR-7111-3p, hsa-miR-1303, hsa-miR-5698, hsa-miR-129-1-3p, hsa-miR-452-3p, hsa-miR-510-3p, hsa-miR-18a-5p, hsa-miR-6737-5p, hsa-miR-4632-5p,
hsa-miR-6836-3p, hsa-miR-3678-5p, hsa-miR-6823-5p, hsa-miR-6814-5p, hsa-miR-4306, hsa-miR-383-5p, hsa-miR-223-3p, hsa-miR-548a-3p, hsa-miR-548ap-3p, hsa-miR-4728-5p, hsa-miR-32-5p, hsa-miR-6846-5p, hsa-miR-140-3p, hsa-miR-4304, hsa-miR-6736-3p, hsa-miR-6832-5p, hsa-miR-6766-5p, hsa-miR-3158-3p, hsa-miR-216b-3p, hsa-miR-4759, hsa-miR-6854-5p, hsa-miR-1252-5p

microRNA set: negative regulation of translation (GO:0017148)
